# ZCCHC8

Organism: Homo sapiens
Source: miEAA, NPInter mature

microRNAs (54):
- hsa-miR-106a-3p
- hsa-miR-106b-3p
- hsa-miR-1185-5p
- hsa-miR-1243
- hsa-miR-1245a
- hsa-miR-1261
- hsa-miR-1283
- hsa-miR-1284
- hsa-miR-1324
- hsa-miR-17-3p
- hsa-miR-190a-5p
- hsa-miR-190b-5p
- hsa-miR-20a-3p
- hsa-miR-20b-3p
- hsa-miR-21-3p
- hsa-miR-302a-3p
- hsa-miR-3145-3p
- hsa-miR-3148
- hsa-miR-3153
- hsa-miR-3171
- hsa-miR-34a-3p
- hsa-miR-361-3p
- hsa-miR-374b-3p
- hsa-miR-382-5p
- hsa-miR-423-5p
- hsa-miR-4644
- hsa-miR-488-3p
- hsa-miR-493-3p
- hsa-miR-497-3p
- hsa-miR-516a-3p
- hsa-miR-519d-3p
- hsa-miR-520d-3p
- hsa-miR-520g-3p
- hsa-miR-520h
- hsa-miR-524-3p
- hsa-miR-526b-3p
- hsa-miR-545-3p
- hsa-miR-548a-3p
- hsa-miR-548a-5p
- hsa-miR-548d-3p
- hsa-miR-548f-3p
- hsa-miR-548n
- hsa-miR-548p
- hsa-miR-548t-5p
- hsa-miR-548x-3p
- hsa-miR-559
- hsa-miR-570-3p
- hsa-miR-577
- hsa-miR-590-3p
- hsa-miR-641
- hsa-miR-656-3p
- hsa-miR-6835-3p
- hsa-miR-7-2-3p
- hsa-miR-93-3p
